(S)-2-hydroxyglutarate dehydrogenase activity
Drosophila melanogaster, Gene Ontology annotations

Catalysis of the reaction: (S)-2-hydroxyglutarate + acceptor = 2-oxoglutarate + reduced acceptor.

Identifier: GO:0047545
Parent terms: is a oxidoreductase activity, acting on CH-OH group of donors
Child terms with annotated genes: (S)-2-hydroxyglutarate dehydrogenase (quinone) activity (1)
Aspect: molecular function
Evidence codes: IBA biological aspect of ancestor; IDA direct assay; IEA electronic annotation; IMP mutant phenotype

Genes annotated directly (2):
- L2HGDH (L-2-hydroxyglutarate dehydrogenase): enables, IMP PMID:28115720; IDA PMID:37995940; IEA; IBA
- Ldh (Lactate dehydrogenase): enables, IDA PMID:28115720
